thyroxine 5'-deiodinase activity
Macaca mulatta, Gene Ontology annotations

Catalysis of the reaction: 3,3',5-triiodo-L-thyronine + iodide + acceptor + H+ = L-thyroxine + acceptor-H2.

Identifier: GO:0004800
Synonyms: outer ring-deiodinating pathway; thyroxine 5' deiodinase activity
Parent terms: is a oxidoreductase activity, acting on X-H and Y-H to form an X-Y bond
Aspect: molecular function
Evidence codes: IBA biological aspect of ancestor; IEA electronic annotation

Genes annotated directly (2):
- DIO1 (iodothyronine deiodinase 1): enables, IEA; IBA
- DIO2 (iodothyronine deiodinase 2): enables, IEA
